GO term: E-box binding
Species: Xenopus tropicalis
Database: Gene Ontology annotations
Description: Binding to an E-box, a DNA motif with the consensus sequence CANNTG that is found in the promoters of a wide array of genes expressed in neurons, muscle and other tissues.
Identifier: GO:0070888
Synonyms: E-box promoter binding
Parent terms: is a RNA polymerase II cis-regulatory region sequence-specific DNA binding
Aspect: molecular function
Evidence codes: IBA biological aspect of ancestor; IEA electronic annotation; ISS sequence or structural similarity

Genes annotated directly (3):
- tcf21 (transcription factor 21): enables, ISS
- usf1 (upstream transcription factor 1): enables, IEA
- usf2 (upstream transcription factor 2, c-fos interacting): enables, IEA

Genes annotated directly: enables, IBA (18):
bhlha15 neurod1 olig4 olig3 atoh7 neurod6 neurog3 neurog2 bhlhe22 olig2 neurod4 atoh1 olig1 neurod2 bhlhe23 clock neurog1 atoh8
